# monoubiquitinated protein deubiquitination

Organism: Sus scrofa
Source: Gene Ontology annotations
Aspect: biological process
Evidence codes: IEA electronic annotation

The removal of the ubiquitin group from a monoubiquitinated protein.

Genes annotated directly: involved in, IEA (7):
ATXN3, USP1, USP10, USP15, USP16, USP47, USP9X

Identifier: GO:0035520
Synonyms: monoubiquitinated protein deubiquitinylation; monoubiquitinated protein deubiquitylation
Parent terms: is a protein deubiquitination
